Disease: Gastrointestinal Stromal Sarcoma
Species: Homo sapiens
Database: DisGeNET, all sources
UMLS: C3179349
Class: Neoplastic Process

Score 0.3 or more (47):
KIT PDGFRA SDHB SDHC CD3E CTNNA1 DMD FOXF1 GLI1 GLI2 GLI3 NDST1 IHH NPC1 PTCH1 RB1 RPL24 SDHA SMO TGFBR2 TULP3 IFT88 DYRK2 PTCH2 KIF3A
C2CD3 IFT172 ELP4 B9D1 ZBTB11 STK36 SALL3 HIPK2 NME7 CDON IFT52 SUFU RAB23 HHAT CC2D2A HHIP TMEM231 GLIS2 DISP1 BOC TMEM17 HIPK1

Score below 0.1, mostly text-mined (27):
CDKN2A, H3P10, PIK3CA, PIK3CB, PIK3CD, PIK3CG, AKT1, CD34, DPP4, E2F1, MTOR, MEN1, PAX3, SLC2A4, SLC12A3, SNAI1, TP53, TSC1, REC8, RASSF1, TPX2, TESC, BANK1, MIRLET7C, MIR34C,
HOTAIR, MIR4683
